MP_INCREASED_CELLULAR_SENSITIVITY_TO_METHYLMETHANESULFONATE_INDUCED_CELL_DEATH
Mus musculus, MSigDB 2026.2.Mm, Mammalian Phenotype Ontology

greater incidence of cell death following exposure to methylmethanesulfonate

Exact source: MP:0008404

Members (6):
- Atmin (ATM interactor)
- Atr (ataxia telangiectasia and Rad3 related)
- Chd2 (chromodomain helicase DNA binding protein 2)
- Fancc (Fanconi anemia, complementation group C)
- Fen1 (flap structure specific endonuclease 1)
- Smc1a (structural maintenance of chromosomes 1A)
